microRNA set: mir-2483
Organism: Sus scrofa
Source: miEAA, miRBase Family precursor

microRNAs (1):
ssc-mir-2483
